Pelvic Organ Prolapse
Homo sapiens, Harmonizome dataset DisGeNET Gene-Disease Associations

Abnormal descent of a pelvic organ resulting in the protrusion of the organ beyond its normal anatomical confines. (Experimental Factor Ontology, EFO_0004710)

Link: https://www.disgenet.org/browser/0/1/0/C0877015
Set type: disease
Association: gene-disease associations curated from genetic association studies
Measurement: genetic association by data aggregation from genome-wide association and other genetic association studies

Genes (111):
- DCN (decorin)
- MLST8 (MTOR associated protein MLST8)
- DHDDS (dehydrodolichyl diphosphate synthase subunit)
- MMP2 (matrix metallopeptidase 2)
- GUCA1C (guanylate cyclase activator 1C)
- ACTG1 (actin gamma 1)
- POPDC2 (popeye domain cAMP effector 2)
- KL (klotho)
- CASP9 (caspase 9)
- ARHGEF1 (Rho guanine nucleotide exchange factor 1)
- NKX2-3 (NK2 homeobox 3)
- PARP1 (poly(ADP-ribose) polymerase 1)
- ANKS4B (ankyrin repeat and sterile alpha motif domain containing 4B)
- CALD1 (caldesmon 1)
- HIF1A (hypoxia inducible factor 1 subunit alpha)
- MAPK1 (mitogen-activated protein kinase 1)
- CDKN2A (cyclin dependent kinase inhibitor 2A)
- NFE2L1 (NFE2 like bZIP transcription factor 1)
- ACTB (actin beta)
- CNOT8 (CCR4-NOT transcription complex subunit 8)
- COL4A2 (collagen type IV alpha 2 chain)
- COL5A1 (collagen type V alpha 1 chain)
- SERPINA1 (serpin family A member 1)
- BCL2 (BCL2 apoptosis regulator)
- SLC19A1 (solute carrier family 19 member 1)
- TFAM (transcription factor A, mitochondrial)
- POPDC3 (popeye domain cAMP effector 3)
- ESR1 (estrogen receptor 1)
- DES (desmin)
- CHPT1 (choline phosphotransferase 1)
- FOXC1 (forkhead box C1)
- FBLN5 (fibulin 5)
- CS (citrate synthase)
- ITGB3 (integrin subunit beta 3)
- ACTG2 (actin gamma 2, smooth muscle)
- WNK1 (WNK lysine deficient protein kinase 1)
- TCF21 (transcription factor 21)
- FLT4 (fms related receptor tyrosine kinase 4)
- TGFB1 (transforming growth factor beta 1)
- CTNNB1 (catenin beta 1)
- TNXB (tenascin XB)
- ECM1 (extracellular matrix protein 1)
- MMP3 (matrix metallopeptidase 3)
- RXFP1 (relaxin family peptide receptor 1)
- PLA2G2A (phospholipase A2 group IIA)
- VIM (vimentin)
- ELN (elastin)
- SHBG (sex hormone binding globulin)
- EIF1 (eukaryotic translation initiation factor 1)
- IL6 (interleukin 6)
- NRF1 (nuclear respiratory factor 1)
- MARK3 (microtubule affinity regulating kinase 3)
- TOP2A (DNA topoisomerase II alpha)
- CD46 (CD46 molecule)
- BAD (BCL2 associated agonist of cell death)
- MMP1 (matrix metallopeptidase 1)
- HOXA11 (homeobox A11)
- PGR (progesterone receptor)
- THBS1 (thrombospondin 1)
- CORO7 (coronin 7)
- PI3 (peptidase inhibitor 3)
- MMRN1 (multimerin 1)
- PPARGC1A (PPARG coactivator 1 alpha)
- BNIP3 (BCL2 interacting protein 3)
- LGALS1 (galectin 1)
- SULT2A1 (sulfotransferase family 2A member 1)
- ZFAT (zinc finger and AT-hook domain containing)
- CAPG (capping actin protein, gelsolin like)
- LOXL4 (lysyl oxidase like 4)
- CRYM (crystallin mu)
- GPX1 (glutathione peroxidase 1)
- LAMC1 (laminin subunit gamma 1)
- NFE2L2 (NFE2 like bZIP transcription factor 2)
- LOXL1 (lysyl oxidase like 1)
- COL3A1 (collagen type III alpha 1 chain)
- ESR2 (estrogen receptor 2)
- ADRB3 (adrenoceptor beta 3)
- COL18A1 (collagen type XVIII alpha 1 chain)
- MAPK3 (mitogen-activated protein kinase 3)
- TPM1 (tropomyosin 1)
- PTGS2 (prostaglandin-endoperoxide synthase 2)
- STAU2 (staufen double-stranded RNA binding protein 2)
- PRSS3 (serine protease 3)
- MFN2 (mitofusin 2)
- PKD2L1 (polycystin 2 like 1, transient receptor potential cation channel)
- COL14A1 (collagen type XIV alpha 1 chain)
- CASP3 (caspase 3)
- PAK3 (p21 (RAC1) activated kinase 3)
- EPHB2 (EPH receptor B2)
- PYDC2 (pyrin domain containing 2)
- SNAI2 (snail family transcriptional repressor 2)
- FMOD (fibromodulin)
- MSX2 (msh homeobox 2)
- COL1A1 (collagen type I alpha 1 chain)
- BAX (BCL2 associated X, apoptosis regulator)
- ATF3 (activating transcription factor 3)
- LUM (lumican)
- MMP10 (matrix metallopeptidase 10)
- BGN (biglycan)
- MMP9 (matrix metallopeptidase 9)
- GABPA (GA binding protein transcription factor subunit alpha)
- FHAD1 (forkhead associated phosphopeptide binding domain 1)
- CPE (carboxypeptidase E)
- CCK (cholecystokinin)
- BMP1 (bone morphogenetic protein 1)
- PTPRD (protein tyrosine phosphatase receptor type D)
- ABCC6 (ATP binding cassette subfamily C member 6)
- LOX (lysyl oxidase)
- KCNA5 (potassium voltage-gated channel subfamily A member 5)
- ITGB1 (integrin subunit beta 1)
- DPP6 (dipeptidyl peptidase like 6)
